methemoglobinemia
Drosophila melanogaster, Alliance of Genome Resources disease annotations

The presence of methemoglobin in the blood, resulting in cyanosis. A small amount of methemoglobin is present in the blood normally, but injury or toxic agents convert a larger proportion of hemoglobin into methemoglobin, which does not function reversibly as an oxygen carrier. Methemoglobinemia may be due to a defect in the enzyme NADH methemoglobin reductase (an autosomal recessive trait) or to an abnormality in hemoglobin M (an autosomal dominant trait). (Dorland, 27th ed)

Identifier: DOID:10783
Synonyms: methemoglobinemias
Parent terms: is a hemoglobinopathy
Child terms with annotated genes: methemoglobinemia and ambiguous genitalia (1)
Evidence codes: IEA electronic annotation

Associated genes (3):
- glob1 (globin 1): implicated via orthology, IEA based on HBA1 (Hsa), HBB (Hsa)
- Cyt-b5 (Cytochrome b5): implicated via orthology, IEA based on CYB5A (Hsa)
- CG5946 (uncharacterized protein): implicated via orthology, IEA based on CYB5R3 (Hsa), T05H4.4 (Cel)
